# insulin-like growth factor binding (GO:0005520)

Organism: Rattus norvegicus
Source: miEAA, GO Annotations indirect mature

microRNAs (2):
- rno-miR-320-3p
- rno-miR-378a-3p
